# spindle pole (GO:0000922)

Organism: Danio rerio
Source: FishEnrichr library GO Cellular Component 2018
Set type: genes annotated to a Gene Ontology cellular component

Genes (30):
aurka, aurkb, bccip, cdc14aa, cdc14ab, cdc14b, cep19, cep44, cep63, cep89, ckap5, cspp1b, dsn1, irag2, katna1, katnal1, katnb1, klhl21, klhl22, lats2, mtcl1, mtcl3a, nedd1, nin, rae1,
sack1d, si:ch1073-266p11, spdl1, unc119a1, unc119b
